# BIOCARTA_MPR_PATHWAY

Organism: Homo sapiens
Source: MSigDB 2026.2.Hs, BioCarta pathways

How Progesterone Initiates the Oocyte Maturation. Progesterone (Pg) binds to both intracellular iPR and plasma membrane- bound mPR. (Right Top) After binding to Pg, iPR is recruited to the membrane associated protein tyrosine kinase p60c- src, which induces activation of the MAPK signaling pathway. This results in activation of p90Rsk and the subsequent phosphorylation and inactivation of Myt1, which favors formation of the activated cell cycle complex cyclin B-Cdc2. Activation of cyclin B-Cdc2 causes breakdown of the germinal vesicle and the initiation of oocyte maturation. (Left). In contrast, binding of Pg to mPR leads to inhibition of adenylyl cyclase (AC) through activation of Gi or inhibition of Gs. This leads to a decrease in the cAMPdependent kinase PKA, which relieves inhibition of Cdc25C (the phosphatase that dephosphorylates and activates cyclin B-Cdc2) and also indirectly promotes the activation of MAPK signaling. PKA also regulates the initiation of oocyte maturation through other effects that are independent of PKA activity.

Members (21):
CAP1 CDC25C PRKAR1A PRKACB CCNB1 HRAS PRKAR1B MAPK3 ACTA1 MYT1 PRKACG ADCY1 PRKAR2A PRKAR2B PIN1 PGR MAPK1 PAQR5 CDK1 PAQR7 RPS6KA1
